# synaptonemal complex

Organism: Xenopus tropicalis
Source: Gene Ontology annotations
Aspect: cellular component
Evidence codes: IBA biological aspect of ancestor; IEA electronic annotation

A proteinaceous scaffold found between homologous chromosomes during meiosis. It consists of 2 lateral elements and a central element, all running parallel to each other. Transverse filaments connect the lateral elements to the central element.

Genes annotated directly (7):
- ccnb1ip1 (cyclin B1 interacting protein 1, E3 ubiquitin protein ligase): located in, IEA
- hormad1 (HORMA domain containing 1): is active in, IBA
- rnf212 (ring finger protein 212): located in, IEA | is active in, IBA
- rnf212b (ring finger protein 212B): located in, IEA | is active in, IBA
- syce1 (synaptonemal complex central element protein 1): located in, IEA | is active in, IBA
- sycp1 (synaptonemal complex protein 1): located in, IEA
- sycp3 (synaptonemal complex protein 3): is active in, IBA

Further genes annotated to more specific terms (7):
mei4 sycp2l tex11 sycp2 syce2 six6os1 kash5

Identifier: GO:0000795
Parent terms: is a synaptonemal structure
Child terms with annotated genes: lateral element (4); central element (4); transverse filament (1)
